AGPS (Homo sapiens): relations recorded in MSigDB transcription factor motif sets

AGPS has its expression controlled by ESR1; ESRRA; HNF4A; MAZ; NR2F2; PITX2; PPARA [PMID 19710929]; PPARG; ZEB1.